Organism: Homo sapiens
Source: Enrichr library BioPlex 2017
Set type: proteins that physically interact with the named protein or belong to its complex
Resource: http://bioplex.hms.harvard.edu/

Genes (10):
- SIRPD (signal regulatory protein delta)
- ZNF212 (zinc finger protein 212)
- ENPP7 (ectonucleotide pyrophosphatase/phosphodiesterase 7)
- MRPS34 (mitochondrial ribosomal protein S34)
- CCDC69 (coiled-coil domain containing 69)
- TSHB (thyroid stimulating hormone subunit beta)
- SCGB1D1 (secretoglobin family 1D member 1)
- KLHL2 (kelch like family member 2)
- TINAG (tubulointerstitial nephritis antigen)
- RUNDC3A (RUN domain containing 3A)

Gene list: EPDR1
